# grik1

Organism: Homo sapiens
Source: Harmonizome dataset GeneRIF Biological Term Annotations
Set type: biological term
Association: gene-biological term associations from literature-supported statements describing functions of genes
Measurement: association by literature curation

glutamate receptor, ionotropic, kainate 1. Glutamate receptors are the predominant excitatory neurotransmitter receptors in the mammalian brain and are activated in a variety of normal neurophysiologic processes. This gene product belongs to the kainate family of glutamate receptors, which are composed of four subunits and function as ligand-activated ion channels. The subunit encoded by this gene is subject to RNA editing (CAG->CGG; Q->R) within the second transmembrane domain, which is thought to alter the properties of ion flow. Alternative splicing, resulting in transcript variants encoding different isoforms, has been noted for this gene. [provided by RefSeq, Jul 2008] (NCBI Entrez Gene Database, 2897)

Genes (3):
GRIK1 HLA-DQA1 GART
